Organism: Mus musculus
Source: Mouse Genome Informatics, Mammalian Phenotype annotations of single-gene genotypes

Genes whose perturbation gives this phenotype (24):
- Aldh1a2 (aldehyde dehydrogenase family 1, subfamily A2): Aldh1a2<tm1Dll>/Aldh1a2<tm1Ipc> PMID:12563036
- arco: arco/arco PMID:21305688
- Ccm2 (cerebral cavernous malformation 2): Ccm2<Gt(RRG051)Byg>/Ccm2<Gt(RRG051)Byg> PMID:19151728
- Chd7 (chromodomain helicase DNA binding protein 7): Chd7<Gt(RRR136)Byg>/Chd7<+> PMID:19855134; Chd7<Gt(XK403)Byg>/Chd7<+> PMID:19855134
- Chrd (chordin): Chrd<tm1Emdr>/Chrd<tm1Emdr> PMID:19247433
- Edn1 (endothelin 1): Edn1<tm1Utj>/Edn1<tm1Utj> PMID:7615798
- Ednra (endothelin receptor type A): Ednra<tm1Ywa>/Ednra<tm1Ywa> PMID:9649553
- Foxc1 (forkhead box C1): Foxc1<tm1Blh>/Foxc1<tm1Blh> PMID:10479458
- Foxh1 (forkhead box H1): Foxh1<tm1Jlw>/Foxh1<tm1Jlw> PMID:15363409
- Gata3 (GATA binding protein 3): Gata3<tm1Gsv>/Gata3<tm1Gsv> PMID:18955134
- Hand2 (heart and neural crest derivatives expressed 2): Hand2<tm1Dsr>/Hand2<tm1Dsr> PMID:9171826; Hand2<tm1.2Zllr>/Hand2<tm1.2Zllr> PMID:20386744
- Hdac7 (histone deacetylase 7): Hdac7<tm1Eno>/Hdac7<tm1Eno> PMID:16873063
- Map3k7 (mitogen-activated protein kinase kinase kinase 7): Map3k7<Gt(XB444)Byg>/Map3k7<Gt(XB444)Byg> PMID:16556914
- Mef2c (myocyte enhancer factor 2C): Mef2c<tm1Eno>/Mef2c<tm1Eno> PMID:9778514
- Mrtfb (myocardin related transcription factor B): Mrtfb<tm1Eno>/Mrtfb<tm1Eno> PMID:16204380; Mrtfb<Gt(RRJ478)Byg>/Mrtfb<Gt(RRJ478)Byg> PMID:15951419
- Nrp1 (neuropilin 1): Nrp1<tm1Hfu>/Nrp1<tm1Hfu> PMID:10518505
- Pacc1 (proton activated chloride channel 1): pac/pac PMID:21305688
- Pax3 (paired box 3): Pax3<Sp-1H>/Pax3<Sp-1H> PMID:2619088
- Pitx2 (paired-like homeodomain transcription factor 2): Pitx2<tm3.1Jfm>/Pitx2<tm3.1Jfm> PMID:12397115
- Rxra (retinoid X receptor alpha): Rxra<tm1.1Pcn>/Rxra<tm1.1Pcn> PMID:19255444
- Tbx1 (T-box 1): Tbx1<tm1Pa>/Tbx1<tm1Pa> PMID:11242110; Tbx1<tm1Bld>/Tbx1<tm1Bld> PMID:11242049; Tbx1<tm1Bld>/Tbx1<tm5Bld> PMID:16914493; 3 more
- Vegfa (vascular endothelial growth factor A): Vegfa<tm1Pec>/Vegfa<tm1Pec> PMID:12539040; Vegfa<tm4Pec>/Vegfa<tm4Pec> PMID:12539040
- Vezf1 (vascular endothelial zinc finger 1): Vezf1<tm1Stmn>/Vezf1<tm1Stmn> PMID:15882861
- Zmiz1 (zinc finger, MIZ-type containing 1): Zmiz1<tm1Zsu>/Zmiz1<tm1Zsu> PMID:17967885

Further genes annotated to more specific terms (28):
- Smg9 (SMG9 nonsense mediated mRNA decay factor)
- Ltbp1 (latent transforming growth factor beta binding protein 1)
- Del(16Es2el-Sept5)3Bld
- pal
- Gbx2 (gastrulation brain homeobox 2)
- Krit1 (KRIT1, ankyrin repeat containing)
- Ece1 (endothelin converting enzyme 1)
- Traf6 (TNF receptor-associated factor 6)
- Foxo1 (forkhead box O1)
- Foxc2 (forkhead box C2)
- Acvrl1 (activin A receptor, type II-like 1)
- Nkx2-5 (NK2 homeobox 5)
- Ripply3 (ripply transcriptional repressor 3)
- Efnb2 (ephrin B2)
- Plxnd1 (plexin D1)
- Hif1a (hypoxia inducible factor 1, alpha subunit)
- Pax9 (paired box 9)
- Kat6a (K(lysine) acetyltransferase 6A)
- Rpgrip1l (Rpgrip1-like)
- Prrc2b (proline-rich coiled-coil 2B)
- Fgf8 (fibroblast growth factor 8)
- B9d2 (B9 protein domain 2)
- Smad7 (SMAD family member 7)
- Rdh10 (retinol dehydrogenase 10 (all-trans))
- Sh3pxd2a (SH3 and PX domains 2A)
- Tbx2 (T-box 2)
- Del(16T10-Hira)4Bld
- Kat7 (K(lysine) acetyltransferase 7)

Phenotype: abnormal pharyngeal arch artery morphology
any structural anomaly of the vessels formed within the six (five in mammals) pairs of branchial arches in embryogenesis; in the adult, some of these vessels give rise to the great vessels
Identifier: MP:0002672
Synonyms: abnormal branchial arch arteries; abnormal branchial arch artery morphology; abnormal embryonic aortic arch artery morphology; abnormal embryonic aortic arches; abnormal PAA
Parent terms: is a abnormal pharyngeal arch morphology; is a abnormal artery development
Child terms with annotated genes: abnormal fourth pharyngeal arch artery morphology (19); abnormal sixth pharyngeal arch artery morphology (18); abnormal third pharyngeal arch artery morphology (13); abnormal first pharyngeal arch artery morphology (6); abnormal second pharyngeal arch artery morphology (7); pharyngeal arch artery hypoplasia (6); absent pharyngeal arch arteries (9); dilated pharyngeal arch artery (4); pharyngeal arch artery stenosis (1)
